Organism: Homo sapiens
Source: Enrichr library Rummagene signatures
Set type: gene sets mined from supplementary tables of open-access papers
Resource: https://rummagene.com/

Labelled up (199):
SPP1 CEP55 S100A7A AURKA TAP1 ACTL6A CDCA5 IRF7 EFNA1 CDC20 IRF6 BST2 COL4A2 IFI35 SDC4 ZIC2 PARP12 MMP12 GJA1 KIF2C ADORA2B MCM4 HIF1A STAT1 COL16A1
COL11A1 KRT17 H2BC5 GBP5 RAC2 DSG2 MMP7 UBE2C CYP27B1 CXCL10 IFI27L2 OAS1 BNC1 ISG15 MMP9 COL4A6 GSDME CXCL11 TLR2 NRIP3 IFIT1 CA2 TPX2 RHPN2P1 ITGA6
GBP1 TGFBI ITGA2 IRX2 NFE2L3 DDIT4 LAPTM4B LAMC2 PLEK2 APOL1 DLGAP5 CEBPB IFI27 MMP3 PTK7 LAMB3 SCG5 PLAU HOXD10 PLK1 GBP2 CENPA ATAD2 AGRN TNC
IFI27L1 F2RL1 SLC16A3 CDC45 WDR54 MYO1B SNAI2 FAT1 IFI30 ACP5 HOXC4 MYO10 PHLDB2 SLC7A8 NCBP2 KIF23 FOSL1 ITGB4 DKK1 PLAUR OASL CDKN3 TNFAIP3 CDH3 MMP11
MMP13 APOL2 CENPE CXCL1 NUP155 PTHLH S100A7P3 IFIT1B KIF14 H2BC13 FST S100A7 SERPINE1 PYGL KRT75 CCNB1 GRP CCL20 PXDN AIM2 SLC7A5 ZWINT HAS3 MSN LAMP3
GBP3 PDIA5 KPNA2 PTPRZ1 IRS1 WARS1 ODC1 NMB PCDH17 CTSC FZD6 PTGS2 MARCKSL1 STIL BIRC5 UBE2L6 TOP2A CXCL13 GGH CHST15 RRAS2 COL7A1 RBP1 OSMR MMP1
XAF1 COL22A1 SEMA3C TRIP13 XPR1 IFI44 HOXB7 TMSB10 CCNE1 TFRC HMMR RHPN2 SCRN1 PRNP MICA SPAG5 RSAD2 COL4A5 CDKN2A IFIT3 APP PDPN IFI44L COL4A1 HOXC6
ELF4 MYH9 PLA2G7 RFC4 RDH16 ITGA3 RGS20 NRG1 KDELR3 FOXM1 DCBLD1 SLC20A1 CXCL3 MMP10 CXCL2 MICB NCBP2L POSTN STC2 NCAPD2 LPCAT1 ABCA12 ADAM12 LGALS3BP

Gene set: PMC4900586-pone.0156582.s001.xlsx-Up Regulated genes-Gene Symbol
Study: PMC4900586
